Organism: Homo sapiens
Source: Rat Genome Database disease ontology annotations
Evidence codes: EXP inferred from experiment; IAGP association of genotype and phenotype; IEP expression pattern

Genes annotated directly (9):
- AARS2 (alanyl-tRNA synthetase 2, mitochondrial): IAGP from ClinVar PMID:21549344
- ALPL (alkaline phosphatase, biomineralization associated): IAGP from ClinVar PMID:10332035
- CRELD1 (CRELD disulfide isomerase 1): IAGP from ClinVar PMID:25741868
- HADHB (hydroxyacyl-CoA dehydrogenase trifunctional multienzyme complex subunit beta): IAGP from ClinVar PMID:25741868
- IL10 (interleukin 10): severity, IEP PMID:16360340
- PKD1 (polycystin 1, transient receptor potential channel interacting): IAGP from ClinVar PMID:17574468
- PLAT (plasminogen activator, tissue type): EXP from CTD PMID:9633741
- PTGS2 (prostaglandin-endoperoxide synthase 2): EXP from CTD PMID:20801906
- SERPINA11 (serpin family A member 11): IAGP from ClinVar PMID:25741868

Disease: pericardial effusion
A pericardium disease that is characterized by an abnormal accumulation of fluid in the pericardial cavity.
Identifier: DOID:118
Synonyms: chylopericardium; chylopericardiums; pericardial effusions
Parent terms: is a pericardium disease
Child terms with annotated genes: cardiac tamponade (1)
